Organism: Homo sapiens
Source: MSigDB 2026.2.Hs, BioCarta pathways

Members (27):
DPM2, EGFR, ELK1, GNAS, GRB2, HRAS, IGF1R, ITGB1, KLK2, MAP2K1, MAP2K2, MAPK1, MAPK3, MKNK1, MKNK2, MYC, NGF, NGFR, PDGFRA, PPP2CA, PTPRR, RAF1, RPS6KA1, RPS6KA5, SHC1,
SOS1, STAT3

Gene set: BIOCARTA_ERK_PATHWAY
Erk1/Erk2 Mapk Signaling pathway. The p44/42 MAP Kinase pathway consists of a protein kinase cascade linking growth and differentiation signals with transcription in the nucleus. Growth factor receptors and tyrosine kinases activate Ras which in turn activates c-Raf, MEK, and MAP kinase. Activated p44/42 MAP Kinase translocates to the nucleus and activates transcription by phosphorylation of kinases such as p90 RSK, MSK, and transcription factors such as ELK-1 and Stat3. The importance of this pathway in both growth control and development has been demonstrated via the transforming properties of various mutant forms of Ras, Raf, MEK and by their effects on development. Signal amplification and the potential for crosstalk appear to be important features of this regulatory network.
